Gene list: Increased Immunoglobulin Level MP:0002461
Species: Mus musculus
Database: Enrichr library MGI Mammalian Phenotype Level 4 2024
Set type: genes associated with a phenotype
Resource: http://www.informatics.jax.org/

Genes (40):
- Abcb1b (ATP-binding cassette, sub-family B member 1B)
- Apoe (apolipoprotein E)
- Bbs4 (Bardet-Biedl syndrome 4)
- Bcl2l11 (BCL2 like 11)
- Bmf (BCL2 modifying factor)
- Cxcr4 (C-X-C motif chemokine receptor 4)
- Def6 (differentially expressed in FDCP 6)
- Dlk1 (delta like non-canonical Notch ligand 1)
- Efs (embryonal Fyn-associated substrate)
- Fasl (Fas ligand)
- Fas (Fas cell surface death receptor)
- Fcer2a (Fc receptor, IgE, low affinity II, alpha polypeptide)
- Fcgr2b (Fc receptor, IgG, low affinity IIb)
- Fkbp11 (FK506 binding protein 11)
- Gnai2 (G protein subunit alpha i2)
- Gpr132 (G protein-coupled receptor 132)
- Hexb (hexosaminidase B)
- Ifih1 (interferon induced with helicase C domain 1)
- Inpp5d (inositol polyphosphate-5-phosphatase D)
- Irf8 (interferon regulatory factor 8)
- Itgb2 (integrin beta 2)
- Jak1 (Janus kinase 1)
- Lat (linker for activation of T cells)
- Lyn (Lyn proto-oncogene, Src family tyrosine kinase)
- Nfatc1 (nuclear factor of activated T cells, cytoplasmic, calcineurin dependent 1)
- Nfatc2 (nuclear factor of activated T cells, cytoplasmic, calcineurin dependent 2)
- Nfkb1 (nuclear factor of kappa light polypeptide gene enhancer in B cells 1, p105)
- Nfkbiz (nuclear factor of kappa light polypeptide gene enhancer in B cells inhibitor, zeta)
- Npy1r (neuropeptide Y receptor Y1)
- Ppia (peptidylprolyl isomerase A)
- Prap1 (proline-rich acidic protein 1)
- Ptpn6 (protein tyrosine phosphatase, non-receptor type 6)
- Rasgrp1 (RAS guanyl releasing protein 1)
- Rhog (ras homolog family member G)
- Sesn1 (sestrin 1)
- Sirt1 (sirtuin 1)
- Tcirg1 (T cell, immune regulator 1, ATPase, H+ transporting, lysosomal V0 protein A3)
- Tnip1 (TNFAIP3 interacting protein 1)
- Zap70 (zeta-chain (TCR) associated protein kinase)
- Zc3h12a (zinc finger CCCH type containing 12A)
